Reduced level of N-acetylglucosaminyltransferase II
Homo sapiens, Human Phenotype Ontology gene annotations

An abnormality of glycoprotein metabolism related to a decreased level of alpha-1,6-mannosylglycoprotein 2-beta-N-acetylglucosaminyltransferase activity.

Identifier: HP:0003655
Synonyms: Deficient N-acetylglucosaminyltransferase II
Parent terms: is a Abnormal circulating enzyme concentration or activity

Genes with this phenotype in their diseases (3):
- CDAN1 (codanin 1): anemia, congenital dyserythropoietic, type 1a (OMIM:224120)
- MGAT2 (alpha-1,6-mannosyl-glycoprotein 2-beta-N-acetylglucosaminyltransferase): MGAT2-CDG (ORPHA:79329, very frequent)
- SEC23B (SEC23 homolog B, COPII component): congenital dyserythropoietic anemia type 2 (OMIM:224100)
